GO term: long-chain fatty acid biosynthetic process
Species: Danio rerio
Database: Gene Ontology annotations
Description: The chemical reactions and pathways resulting in the formation of a long-chain fatty acid. A long-chain fatty acid has an aliphatic tail containing 13 to 22 carbons.
Identifier: GO:0042759
Synonyms: long-chain fatty acid anabolism; long-chain fatty acid biosynthesis; long-chain fatty acid formation; long-chain fatty acid synthesis
Parent terms: is a long-chain fatty acid metabolic process; is a fatty acid biosynthetic process
Aspect: biological process
Evidence codes: IBA biological aspect of ancestor; IMP mutant phenotype; ISS sequence or structural similarity

Genes annotated directly (5):
- acsbg1 (acyl-CoA synthetase bubblegum family member 1): involved in, IBA
- acsbg2 (acyl-CoA synthetase bubblegum family member 2): involved in, IBA
- asah2 (N-acylsphingosine amidohydrolase 2): involved in, IBA
- elovl2 (ELOVL fatty acid elongase 2): acts upstream of or within, IMP PMID:32880080
- elovl6 (ELOVL fatty acid elongase 6): involved in, ISS
